Gene list: LU-99A
Species: Homo sapiens
Database: Harmonizome dataset COSMIC Cell Line Gene CNV Profiles
Set type: cell line
Association: gene-cell line associations by copy number variation of gene across cell lines
Measurement: copy number variation by microarray

High copy number (627):
MLXIP, MGMT, B3GNT4, FRG2B, LINC00943, LINC00944, DHX37, NPS, CTAGE7P, VENTX, ECHS1, HRK, MIR4297, MIR202, OR52B4, FBXW8, TMEM120B, CYP2E1, ZNF511, LINC00601, SPRING1, CCDC62, DOCK1, KNTC1, BCL7A,
ORAI1, MORN3, MKI67, LOC440117, PSMD9, SETD1B, CLRN3, PAOX, HCAR1, ADGRA1, HCAR2, HCAR3, SPRN, DIABLO, RNFT2, EBF3, ATP6V0A2, PWWP2B, SPRNP1, MTG1, UBC, DENR, IL31, TMEM132D, VPS37B,
INPP5A, HPD, ADAM8, LINC02870, C10orf90, PRAP1, LOC100128554, NOS1, LRRC43, MIR5188, LINC00173, FBXO21, PTPRE, MIR4472-2, INSYN2A, DUX4L3, SYCE1, VPS33A, MIR3944, MED13L, MAP1LC3B2, NKX6-2, TESC, RSRC2, KNDC1,
CLIP1, CALY, FOXI2, PPP2R2D, ZCCHC8, BNIP3, MIR378C, FUOM, TUBGCP2, TCERG1L, HIP1R, GLRX3, UTF1, RHOF, FGF18, POP5, CREBRF, TEX36, UROS, DIP2C, SH3PXD2B, GATC, GCN1, IL2RA, PRKCQ,
PXN, TBX3, PLA2G1B, UBTD2, BCCIP, LINC00707, UNC119B, ZMYND11, HSPB8, GATA3, MTRFR, TAF3, RAB35, AACS, NEURL1B, LINC00710, CABP1, MIR1178, PXN-AS1, ARL6IP4, P2RX7, HNF1A, LCP2, GABRP, CFAP251,
LOC100507091, TUBB8, MLEC, MIR4498, RNF10, SIRT4, KCNMB1, CELF2-AS2, RPL26L1, ATP6V0E1, LOC399715, LOC100268168, KSR2, RPLP0, NPM1, BNIP1, PRKCQ-AS1, TRIAP1, BICDL1, MIR5699, RBM17, FOXI1, PRKAB1, TAOK3, SFMBT2,
KCNIP1, WSB2, C12orf43, NRAV, PITPNM2, IL15RA, NKX2-5, OASL, PFKFB3, C5orf58, KIN, OGFOD2, DIP2C-AS1, ITIH2, ITIH5, VSIG10, CIT, SRSF9, STC2, MIR3155A, MIR3155B, MSI1, LOC283038, MMP21, RNF34,
ACADS, TMEM132B, MIR4700, GATA3-AS1, TCTN2, SFTA1P, HNF1A-AS1, KDM2B, DOCK2, EFCAB9, LINC00200, MIR4304, MIR4484, ATP5F1C, MPHOSPH9, ERGIC1, PEBP1, CAMKK2, P2RX4, FLJ37035, ANAPC5, SNORA74B, SRRM4, CDK2AP1, LINC00939,
DYNLL1, RFC5, COQ5, MIR3912, LRRC27, COX6A1, ABCB9, LINC00507, MEIG1, NUDT5, AKR1C1, DHTKD1, MIR4480, GTPBP4, FAM107B, TMED2, DDX55, PFKP, PPIAP30, MANCR, PROSER2-AS1, IDI1, RPP38, UCN3, PROSER2,
KMT5A, OPTN, MCM10, OLAH, GDI2, FBH1, PHYH, WDR37, RILPL1, CAMK1D, BRI3BP, LINC00934, EIF2B1, TASOR2, AKR1C8, ADARB2-AS1, LARP4B, PITRM1, LINC02393, NET1, DCLRE1C, ANKRD16, UPF2, AKR1C6P, ADARB2,
AKR1E2, FAM171A1, RILPL2, TMEM233, ECHDC3, MIR3908, SEC61A2, AKR1C4, TUBAL3, CDNF, DUSP1, IDI2-AS1, SNRNP35, CALML3, UCMA, IDI2, KLF6, SUV39H2, NMT2, RPP38-DT, SBNO1, AKR1C3, LINC00701, CCDC60, CCDC3,
LOC283070, AKR1C2, LINC00705, MIR1265, CALML5, ACBD7, HSPA14, GTF2H3, LINC00700, CDC123, PITRM1-AS1, C1QL3, SEPHS1, ITGA8, PTER, BEND7, MINDY3, FRMD4A, RSU1, CUBN, PRPF18, MIR4655, TMEM184A, PSMG3, INTS1,
LFNG, AMZ1, ZFAND2A, BRAT1, TTYH3, TFAMP1, UNCX, CHST12, IQCE, MAFK, MRM2, GNA12, ELFN1, NUDT1, EIF3B, LOC401296, MAD1L1, SNX8, MICALL2, PSMG3-AS1, MIR4648, CHLSN, DBT, SUN1, CYP2W1,
MIR339, GPR146, DNAAF5, ADAP1, GET4, COX19, ARC, ADGRB1, ZNF707, MIR4664, PSCA, JRK, RHPN1, MROH6, PYCR3, MIR4472-1, LOC100505718, TIGD5, ZC3H3, LY6K, MAFA, LY6D, LOC100288181, CCDC166, THEM6,
RHPN1-AS1, EEF1D, GSDMD, SACK1H, LOC286189, TSNARE1, LINC02878, LYNX1, LYPD2, SLURP1, GFUS, LINC00051, MAPK15, SCRIB, CYP11B1, GPIHBP1, PUF60, TOP1MT, EPPK1, ZNF696, ZFP41, PRDM14, C8orf34, GLI4, MIR937,
ZNF623, NRBP2, GML, GPT, RECQL4, COMMD5, LRRC14, ZNF16, LY6E, MIR661, MROH5, SULF1, ZNF252P, ARHGAP39, LRRC24, RPL8, SLCO5A1, SLC33A2, ZNF250, ZNF252P-AS1, PTP4A3, LY6S-AS1, ZNF7, C8orf82, TMED10P1,
PPP1R16A, ZNF517, ZNF34, ZNF251, CDC42P3, LY6E-DT, LY6H, PLEC, LY96, PARP10, SLC52A2, CPSF1, FBXL6, FOXH1, ADCK5, KIFC2, TMEM70, CATSPERQ, LOC286190, ZFTRAF1, SLC39A4, NCOA2, TRAM1, MIR1234, ELOC,
XKR9, LACTB2, VPS28, SCRT1, GPR20, TONSL, UBE2W, MIR939, CPNE3, STAU2-AS1, TRPA1, EYA1, TERF1, STAU2, RDH10, RPL7, SBSPON, LOC392232, MSC, PI15, HNF4G, ZFHX4, PEX2, LOC100130301, ZFHX4-AS1,
MIR2052, WWP1, SLC7A13, SLC45A4, CNGB3, FLJ39080, MIR5681A, MIR5681B, ATP6V0D2, RMDN1, JPH1, GDAP1, KCNB2, PSKH2, REXO1L2P, ZFAND1, CNBD1, LOC101241902, IL7, PKIA, CHRAC1, SNX16, CHMP4C, DENND3, SLC10A5,
ZC2HC1A, IMPA1, AGO2, STMN2, FABP4, PMP2, FABP9, HEY1, FABP5, FABP12, MRPS28, ZBTB10, MIR5708, PAG1, TPD52, KCNK9, TRAPPC9, PTK2, ZNF704, COL22A1, FAM135B, NCOR2, CCDC92, DPYSL4, ZNF664-RFLNA,
TMEM132C, DNAH10, MIR620, GLT1D1, JAKMIP3, SLC15A4, SCARB1, ZNF664, MIR3612, RFLNA, STK10, SPPL3, STK32C, FANK1-AS1, ADAM12, TLX3, FANK1, RANBP17, FBXW11, DHX32, USP6NL, ASB13, CELF2, CARD11, LOC442497,
FAM20C, PRKAR1B, FLJ44511, PDGFA, DUX4, RBAK-RBAKDN, RNF216P1, MMD2, AP5Z1, PAPOLB, FOXK1, RADIL, MIR4656, SDK1, C8orf33, CYP11B2, SNORA9, GRINA, OPLAH, SPATC1, DGAT1, WDR97, MAF1, HSF1, BOP1,
SHARPIN, EXOSC4, GPAA1, CYC1, MROH1, CA2, LOC100132891, E2F5, RBIS, CA3, CRISPLD1, IAPP, GOLT1B, PYROXD1, LRRCC1, RECQL, CA1, CA13, SLCO1A2, LDHB, AMN1, GYS2, DENND5B-AS1, ETFBKMT, TSPAN11,
DENND5B, DDX11-AS1, RALYL, DDX11, TMTC1, KCNJ8, SINHCAF, FLJ13224, LINC00941, OVOS2P, SNORA75, ERGIC2, IPO8, FAR2, OVCH1-AS1, CAPRIN2, OVCH1, ST8SIA1, CMAS, ABCC9, MRPS35, CCDC91, KLHL42, REP15, MANSC4,
ETNK1, PTHLH, C2CD5, PPFIBP1, SMCO2, FGFR1OP2, MED21, C12orf71, BMAL2, TM7SF3, BHLHE41, INTS13, STK38L, MIR920, RASSF8, RASSF8-AS1, MIR4302, SSPN, ITPR2, LINC00477, SOX5, BCAT1, LINC02909, IRAG2, ETFRF1,
DNAI7, KRAS

Low copy number (19):
- ACTRT1 (actin related protein T1)
- HMGN5 (high mobility group nucleosome binding domain 5)
- SEPTIN14P20 (septin 14 pseudogene 20)
- GSTT4 (glutathione S-transferase theta 4)
- HLA-H (major histocompatibility complex, class I, H (pseudogene))
- HLA-J (major histocompatibility complex, class I, J (pseudogene))
- MACROD2 (mono-ADP ribosylhydrolase 2)
- MACROD2-AS1 (MACROD2 antisense RNA 1)
- LOC100506422
- TUSC1 (tumor suppressor candidate 1)
- LOC391322 (D-dopachrome tautomerase-like)
- GSTT1 (glutathione S-transferase theta 1)
- GSTTP2 (glutathione S-transferase theta pseudogene 2)
- IZUMO3 (IZUMO family member 3)
- HCG4B (HLA complex group 4B)
- ELAVL2 (ELAV like RNA binding protein 2)
- IFNA8 (interferon alpha 8)
- IFNA1 (interferon alpha 1)
- IFNE (interferon epsilon)
